regulation of actin filament length
Homo sapiens, Harmonizome dataset GO Biological Process Annotations 2025

Any process that controls the length of actin filaments in a cell. (Gene Ontology, GO_0030832)

Link: http://amigo.geneontology.org/amigo/term/GO:0030832
Set type: biological process
Association: gene-biological process associations from curated gene annotations
Measurement: association by literature curation

Genes (10):
- EPS8 (EGFR pathway substrate 8, signaling adaptor)
- MYO3A (myosin IIIA)
- NAA80 (N-alpha-acetyltransferase 80, NatH catalytic subunit)
- TMSB4Y (thymosin beta 4 Y-linked)
- NEB (nebulin)
- BRK1 (BRICK1 subunit of SCAR/WAVE actin nucleating complex)
- MYO3B (myosin IIIB)
- WAS (WASP actin nucleation promoting factor)
- ARHGAP35 (Rho GTPase activating protein 35)
- CXCL12 (C-X-C motif chemokine ligand 12)
